Organism: Homo sapiens
Source: Probes & Drugs

Targets (4):
- NPC1 (NPC intracellular cholesterol transporter 1): biochemical pActivity 5.55
- PKM (pyruvate kinase M1/2): biochemical pActivity 4.55
- RAB9A (RAB9A, member RAS oncogene family): biochemical pActivity 5.65
- RORC (RAR related orphan receptor C): biochemical pActivity 5.32

Compound: ML243 Analog
